Transcription factor: SP7 (Sp7 transcription factor)
Species: Homo sapiens
Database: ChEA3 tissue library, cervix
Content: genes co-expressed with the factor in samples of this tissue

Co-expressed genes (300):
SPATA31H1, PDSS1P2, RP11-278C7.2, SMCO3, RPS3AP2, CCT6A3P, RP11-312A15.1, WDR5B, BRS3, RP11-62C3.8, UQCRBP3, DPPA5P4, LOXL3, MCTS2, RAG2, RP11-578F21.1, RP3-405J10.2, MRPL15P1, DOCK3, RP11-557J10.3, ZBED5, RP5-1065J22.4, EIF4A1, RBM15, RPL7P17,
CASP8, ZNF300, KATNBL1P3, EIF3FP1, ZNF324B, PTCH2, CEP295, GSTZ1, WEE1, KAZALD1, ALG10B, VPS33B, TUBB8P1, ZBED8, PPP1R1B, NDUFAF4P1, ZNF181, C9orf43, RP11-573D15.1, EIF4A2, VMP1, BTAF1, FCF1P8, RPEP4, RP11-56B16.1,
COG8, IMMP1LP1, C1GALT1P1, GLRX5, TRNT1, ACAP1, DYNLT2, OR7E100P, RP11-777B9.1, ZNF572, VWDE, RP11-508N12.3, RABL2A, TEX2, CTC-422A18.2, KANSL2, BTF3L4P4, ZNF780A, DNAJC19P1, USH2A, SPRYD4, HSPA8P19, RNF138P1, LBHD1, OR52I1,
ZNF398, LNP1, PCF11, SACK1A, WDR88, ERCC6L2, AL022578.1, RPS26P52, PSMA6P2, TAF1D, ZNF252P, CCT6A2P, TAS2R63P, RP11-210N13.1, ZSCAN12, RP11-224O19.4, LTO1, ZNF7, KLHL10, EPM2AIP1, SNX32, RP11-173M1.5, RP11-289A15.1, SDHCP3, POGLUT2P1,
AL049758.2, TAS2R50, MTO1, ZNF79, NUDT13, PEX12, AC002543.2, TTI2, ZBED6, TUBB4BP2, SLC10A5, SMIM18, ZNF8-ERVK3-1, HSD17B1, ZNF460, RPL7L1P3, ZKSCAN5, UBE2V2P3, ATR, DNAJB12, RP11-613C6.4, ZNF81, SRSF10, MCM9, HEMK1,
RP11-343C2.10, FYTTD1P1, RBM12B, RPL6P9, GGNBP1, ASTE1, RP11-339B21.8, MRRF, ALG10, RP11-107K17.2, ECPAS, CD46, OR2AF1P, TAS2R31, RP5-1041C10.3, VPS13A, ZDBF2, ANAPC1, ETAA1, TAS2R46, ZKSCAN8P1, ZNF195, RP11-20B24.3, ATP6V0A4, MLH3,
CTAGE7P, CBX3P3, AC064850.4, RHOQP1, DCAF13P3, EPB42, DMD, ZNF324, RP11-480D4.4, NAA25, AC020915.2, TRIM52, PMS2P7, PHF14, SACS, FNTAP1, SLC2A3P4, PDE10A, JPH4, MED17, RICTOR, TIGD1, TSPAN31, ATRIP, ZNF641,
MED9, ATP5PBP1, RP11-75A9.3, NIFKP3, B4GALNT2, RP11-556O9.4, TAS1R1, RPL27P12, PTCD2, BIRC6, CPD, PIGW, RPEP3, CTD-2320J21.1, OR52I2, ST7L, PPP1R10, PKDREJ, KDM5A, MTND1P6, SMCHD1, MOAP1, RP11-506H20.2, BLTP1, AC007064.25,
CTB-52I2.4, LARP4P, TMEM107, TRA2B, BMPR1A, ALMS1, H4C15, TMEM234, PPIHP1, KNTC1, RP11-214J9.1, RP11-445J14.1, NDUFA5P3, PRSS12, DNAJC14, IFRD1, KLHL11, KCNJ12, PDCD2, PTCD3, CLASP2, GRIN3A, HSPA8P3, RP11-119H12.4, SPATA12,
THADA, RABGGTB, CHML, RANBP17, ZNF311, SETD6, ZBTB37, EIF4A2P5, SPICE1, INTS10, AC024560.3, RP11-18B3.3, ELOCP31, SCO1, ACOT8, AFG2A, PUS7L, APOBEC2, PRORSD1P, ZBTB35, TYW2, TAS2R19, CTC-412M14.5, SPIN3, MARCHF10,
RP5-1047A19.6, RP11-114H24.4, METTL3, RP11-646I6.3, GJB7, AC092881.1, ATM, RP11-170L3.4, RP5-966M1.4, SF3B1, MORN1, ANKRD36, FASTKD3, C12orf76, METTL23, NBAS, ZNF451, RP11-244N20.7, RP11-241J12.3, MGA, PTPN4, ZNF619, OR7A5, SGK1, SLC33A1,
MST1, RP11-797J4.1, GDAP2, AGRP, FAM149B1, POFUT3, NCR3LG1, ZNF638, RCBTB2P1, RP11-1070B7.3, INTS4, RP11-317F20.2, DNAJB7, RP11-613F22.6, MEMO1P4, RP11-444J21.2, ZNF791, RP11-603K19.1, DRG2, TMCO6, DPH7, MKRN3, ANAPC1P1, TFRC, C2orf42
